microRNA set: clathrin-coated vesicle (GO:0030136)
Species: Rattus norvegicus
Database: miEAA, GO Annotations indirect mature

microRNAs (2):
rno-miR-133b-3p, rno-miR-133a-3p
